# EW-16

Organism: Homo sapiens
Source: Harmonizome dataset Sanger Dependency Map Cancer Cell Line Proteomics
Set type: cell line
Association: gene-cell line associations by differential expression of genes across cell lines
Measurement: protein expression by mass spectrometry

Higher abundance (100):
- PLD3 (phospholipase D family member 3)
- ENPP1 (ectonucleotide pyrophosphatase/phosphodiesterase 1)
- SNX18 (sorting nexin 18)
- IWS1 (interacts with SUPT6H, CTD assembly factor 1)
- TOR1B (torsin family 1 member B)
- CD99 (CD99 molecule (Xg blood group))
- POLR2G (RNA polymerase II subunit G)
- NEGR1 (neuronal growth regulator 1)
- FBLN1 (fibulin 1)
- XRN2 (5'-3' exoribonuclease 2)
- ZEB2 (zinc finger E-box binding homeobox 2)
- SMARCC2 (SWI/SNF related BAF chromatin remodeling complex subunit C2)
- NADK2 (NAD kinase 2, mitochondrial)
- PPP6R1 (protein phosphatase 6 regulatory subunit 1)
- EFTUD2 (elongation factor Tu GTP binding domain containing 2)
- CTTNBP2NL (CTTNBP2 N-terminal like)
- GNAQ (G protein subunit alpha q)
- JPH1 (junctophilin 1)
- PKN1 (protein kinase N1)
- L1CAM (L1 cell adhesion molecule)
- SNRPA (small nuclear ribonucleoprotein polypeptide A)
- PPP6C (protein phosphatase 6 catalytic subunit)
- CHST9 (carbohydrate sulfotransferase 9)
- CEP78 (centrosomal protein 78)
- GNG5 (G protein subunit gamma 5)
- PITRM1 (pitrilysin metallopeptidase 1)
- THRAP3 (thyroid hormone receptor associated protein 3)
- ITM2C (integral membrane protein 2C)
- AK3 (adenylate kinase 3)
- ARHGEF11 (Rho guanine nucleotide exchange factor 11)
- HOXB1 (homeobox B1)
- HNRNPA2B1 (heterogeneous nuclear ribonucleoprotein A2/B1)
- FAM193B (family with sequence similarity 193 member B)
- ERH (ERH mRNA splicing and mitosis factor)
- RSRC2 (arginine and serine rich coiled-coil 2)
- BTN2A1 (butyrophilin subfamily 2 member A1)
- CADM4 (cell adhesion molecule 4)
- CDC50A (cell division cycle 50 P4-ATPase accessory subunit A)
- COXFA4 (cytochrome c oxidase associated subunit FA4)
- COX19 (cytochrome c oxidase assembly factor COX19)
- PALM (paralemmin)
- BCLAF1 (BCL2 associated transcription factor 1)
- HRAS (HRas proto-oncogene, GTPase)
- PTBP1 (polypyrimidine tract binding protein 1)
- NFU1 (NFU1 iron-sulfur cluster scaffold)
- GLG1 (golgi glycoprotein 1)
- MARCKS (myristoylated alanine rich protein kinase C substrate)
- LOC105373349 (uncharacterized LOC105373349)
- FN1 (fibronectin 1)
- HNRNPD (heterogeneous nuclear ribonucleoprotein D)
- BASP1 (brain abundant membrane attached signal protein 1)
- WTAP (WT1 associated protein)
- PSIP1 (PC4 and SRSF1 interacting protein 1)
- CD81 (CD81 molecule)
- SNRPD1 (small nuclear ribonucleoprotein D1 polypeptide)
- POP1 (POP1 ribonuclease P/MRP subunit)
- EFNB1 (ephrin B1)
- LOC105374084
- WDR5 (WD repeat domain 5)
- DAPK1 (death associated protein kinase 1)
- FAT4 (FAT atypical cadherin 4)
- SPIN1 (spindlin 1)
- NDUFS4 (NADH:ubiquinone oxidoreductase subunit S4)
- EPHB4 (EPH receptor B4)
- FCGRT (Fc gamma receptor and transporter)
- SUN2 (Sad1 and UNC84 domain containing 2)
- MAP2K6 (mitogen-activated protein kinase kinase 6)
- APP (amyloid beta precursor protein)
- COL21A1 (collagen type XXI alpha 1 chain)
- POU6F2 (POU class 6 homeobox 2)
- PWP1 (PWP1 homolog, endonuclein)
- ANTXR1 (ANTXR cell adhesion molecule 1)
- FADS1 (fatty acid desaturase 1)
- NCS1 (neuronal calcium sensor 1)
- LGALS8 (galectin 8)
- CASP1 (caspase 1)
- PABPN1 (poly(A) binding protein nuclear 1)
- MGST1 (microsomal glutathione S-transferase 1)
- GPN1 (GPN-loop GTPase 1)
- ESYT1 (extended synaptotagmin 1)
- PTPN13 (protein tyrosine phosphatase non-receptor type 13)
- TMPO (thymopoietin)
- ZC3H13 (zinc finger CCCH-type containing 13)
- COX16 (cytochrome c oxidase assembly factor COX16)
- TNC (tenascin C)
- USP28 (ubiquitin specific peptidase 28)
- MATR3 (matrin 3)
- SNRPD3 (small nuclear ribonucleoprotein D3 polypeptide)
- SYNGR1 (synaptogyrin 1)
- KHDRBS1 (KH RNA binding domain containing, signal transduction associated 1)
- RBM27 (RNA binding motif protein 27)
- SERPINE2 (serpin family E member 2)
- MFGE8 (milk fat globule EGF and factor V/VIII domain containing)
- WDR33 (WD repeat domain 33)
- SMU1 (SMU1 DNA replication regulator and spliceosomal factor)
- AASS (aminoadipate-semialdehyde synthase)
- CPSF3 (cleavage and polyadenylation specific factor 3)
- KDSR (3-ketodihydrosphingosine reductase)
- SMARCB1 (SWI/SNF related BAF chromatin remodeling complex subunit B1)
- ZC3H14 (zinc finger CCCH-type containing 14)

Lower abundance (99):
- AMFR (autocrine motility factor receptor)
- APEH (acylaminoacyl-peptide hydrolase)
- APRT (adenine phosphoribosyltransferase)
- ARIH1 (ariadne RBR E3 ubiquitin protein ligase 1)
- ARMC8 (armadillo repeat containing 8)
- ASXL2 (ASXL transcriptional regulator 2)
- BDH1 (3-hydroxybutyrate dehydrogenase 1)
- CAP2 (cyclase associated actin cytoskeleton regulatory protein 2)
- CCDC59 (coiled-coil domain containing 59)
- CDH13 (cadherin 13)
- CDK5RAP1 (CDK5RAP1 mitochondrial tRNA methylthiotransferase)
- COL10A1 (collagen type X alpha 1 chain)
- CRBN (cereblon)
- CTSC (cathepsin C)
- CUEDC2 (CUE domain containing 2)
- DCPS (decapping enzyme, scavenger)
- DCUN1D5 (defective in cullin neddylation 1 domain containing 5)
- DDX49 (DEAD-box helicase 49)
- DFFA (DNA fragmentation factor subunit alpha)
- DNAJA2 (DnaJ heat shock protein family (Hsp40) member A2)
- DNAJA3 (DnaJ heat shock protein family (Hsp40) member A3)
- DNAJB1 (DnaJ heat shock protein family (Hsp40) member B1)
- DNM3 (dynamin 3)
- DOK3 (docking protein 3)
- DPCD (deleted in primary ciliary dyskinesia homolog (mouse))
- DUS3L (dihydrouridine synthase 3 like)
- ELP3 (elongator acetyltransferase complex subunit 3)
- EPB41L1 (erythrocyte membrane protein band 4.1 like 1)
- FAF1 (Fas associated factor 1)
- FLYWCH2 (FLYWCH family member 2)
- GINS3 (GINS complex subunit 3)
- GMEB1 (glucocorticoid modulatory element binding protein 1)
- GNL1 (G protein nucleolar 1)
- HMGA1 (high mobility group AT-hook 1)
- INTS5 (integrator complex subunit 5)
- ITCH (itchy E3 ubiquitin protein ligase)
- KATNAL1 (katanin catalytic subunit A1 like 1)
- KIDINS220 (kinase D interacting substrate 220)
- KNSTRN (kinetochore localized astrin (SPAG5) binding protein)
- LONP2 (lon peptidase 2, peroxisomal)
- LSR (lipolysis stimulated lipoprotein receptor)
- MAP2K2 (mitogen-activated protein kinase kinase 2)
- MAP3K3 (mitogen-activated protein kinase kinase kinase 3)
- MGMT (O-6-methylguanine-DNA methyltransferase)
- MMP3 (matrix metallopeptidase 3)
- MTO1 (mitochondrial tRNA translation optimization 1)
- NAB2 (NGFI-A binding protein 2)
- NAF1 (nuclear assembly factor 1 ribonucleoprotein)
- NAMPT (nicotinamide phosphoribosyltransferase)
- NCK2 (NCK adaptor protein 2)
- NOP9 (NOP9 nucleolar protein)
- NT5C (5', 3'-nucleotidase, cytosolic)
- NUB1 (negative regulator of ubiquitin like proteins 1)
- NUBPL (NUBP iron-sulfur cluster assembly factor, mitochondrial)
- NUFIP1 (nuclear FMR1 interacting protein 1)
- OSBP (oxysterol binding protein)
- OSBPL9 (oxysterol binding protein like 9)
- OSGEP (O-sialoglycoprotein endopeptidase)
- PALS2 (protein associated with LIN7 2, MAGUK p55 family member)
- PCIF1 (phosphorylated CTD interacting factor 1)
- PCYOX1L (prenylcysteine oxidase 1 like)
- PDCD2L (programmed cell death 2 like)
- PDE12 (phosphodiesterase 12)
- PDZD11 (PDZ domain containing 11)
- PELO (pelota mRNA surveillance and ribosome rescue factor)
- PGM5 (phosphoglucomutase 5)
- PKMYT1 (protein kinase, membrane associated tyrosine/threonine 1)
- POMP (proteasome maturation protein)
- PPP2R5C (protein phosphatase 2 regulatory subunit B'gamma)
- PRPSAP2 (phosphoribosyl pyrophosphate synthetase associated protein 2)
- PRR11 (proline rich 11)
- RNF113A (ring finger protein 113A)
- SAAL1 (serum amyloid A like 1)
- SNX4 (sorting nexin 4)
- SPATS2L (spermatogenesis associated serine rich 2 like)
- SPINT2 (serine peptidase inhibitor, Kunitz type 2)
- SRSF12 (serine and arginine rich splicing factor 12)
- STK39 (serine/threonine kinase 39)
- SUCLG2 (succinate-CoA ligase GDP-forming subunit beta)
- TAF9B (TATA-box binding protein associated factor 9b)
- TAP1 (transporter 1, ATP binding cassette subfamily B member)
- TAP2 (transporter 2, ATP binding cassette subfamily B member)
- TBC1D13 (TBC1 domain family member 13)
- THUMPD1 (THUMP domain 1 NAT10 acetyltransferase adaptor)
- TMEM120A (transmembrane protein 120A)
- TMEM179B (transmembrane protein 179B)
- TOM1L2 (target of myb1 like 2 membrane trafficking protein)
- TSPYL5 (TSPY like 5)
- TUBA4A (tubulin alpha 4a)
- TYMS (thymidylate synthetase)
- UBA3 (ubiquitin like modifier activating enzyme 3)
- UBLCP1 (ubiquitin like domain containing CTD phosphatase 1)
- UNC119B (unc-119 lipid binding chaperone B)
- USP9X (ubiquitin specific peptidase 9 X-linked)
- VPS26B (VPS26 retromer complex component B)
- XPO7 (exportin 7)
- ZFYVE1 (zinc finger FYVE-type containing 1)
- ZNF281 (zinc finger protein 281)
- ZNF598 (zinc finger protein 598, E3 ubiquitin ligase)

Link: https://cellmodelpassports.sanger.ac.uk/passports/SIDM00198
